microRNA set: RP1-265C24.5
Species: Homo sapiens
Database: miEAA, NPInter mature

microRNAs (4):
- hsa-miR-135b-5p
- hsa-miR-23a-3p
- hsa-miR-23b-3p
- hsa-miR-23c
